Organism: Homo sapiens
Source: miEAA, GO Annotations indirect mature

microRNAs (188):
hsa-miR-335-5p, hsa-miR-1343-3p, hsa-miR-1207-5p, hsa-miR-589-3p, hsa-miR-6742-3p, hsa-miR-646, hsa-miR-15b-5p, hsa-miR-7110-5p, hsa-miR-7847-3p, hsa-let-7a-5p, hsa-miR-1245b-3p, hsa-miR-342-3p, hsa-miR-3664-3p, hsa-miR-98-5p, hsa-miR-8085, hsa-miR-1909-3p, hsa-miR-3179, hsa-miR-4706, hsa-miR-4763-3p, hsa-miR-454-3p, hsa-miR-429, hsa-miR-3671, hsa-miR-6894-5p, hsa-miR-4524a-5p, hsa-miR-412-3p,
hsa-miR-484, hsa-miR-150-5p, hsa-miR-126-3p, hsa-miR-607, hsa-miR-4784, hsa-miR-6846-5p, hsa-miR-5681a, hsa-miR-1-3p, hsa-miR-4534, hsa-miR-3150b-3p, hsa-miR-199a-5p, hsa-miR-4739, hsa-miR-200b-3p, hsa-miR-6876-5p, hsa-miR-6722-3p, hsa-miR-5192, hsa-miR-939-3p, hsa-miR-4779, hsa-miR-4651, hsa-miR-16-5p, hsa-miR-103a-3p, hsa-miR-6124, hsa-miR-3662, hsa-miR-486-3p, hsa-miR-3646,
hsa-miR-1237-5p, hsa-miR-23a-3p, hsa-miR-625-5p, hsa-miR-7111-5p, hsa-miR-4518, hsa-miR-421, hsa-miR-93-5p, hsa-let-7e-5p, hsa-miR-637, hsa-miR-122-5p, hsa-miR-92a-2-5p, hsa-miR-4756-5p, hsa-miR-6870-5p, hsa-miR-148a-5p, hsa-miR-320c, hsa-miR-6838-3p, hsa-miR-562, hsa-miR-498-5p, hsa-miR-1321, hsa-miR-1260a, hsa-miR-6731-5p, hsa-miR-216a-5p, hsa-miR-665, hsa-miR-144-3p, hsa-miR-92a-3p,
hsa-miR-193b-3p, hsa-miR-516a-5p, hsa-miR-5010-5p, hsa-miR-101-3p, hsa-miR-6777-5p, hsa-miR-6848-5p, hsa-miR-4697-5p, hsa-miR-6716-3p, hsa-miR-138-5p, hsa-miR-1266-5p, hsa-miR-766-3p, hsa-miR-137-3p, hsa-miR-6878-5p, hsa-miR-4468, hsa-miR-3175, hsa-miR-149-3p, hsa-miR-6883-5p, hsa-miR-221-3p, hsa-miR-6771-3p, hsa-miR-4488, hsa-miR-3679-3p, hsa-miR-1225-3p, hsa-miR-4728-5p, hsa-miR-4723-5p, hsa-miR-4533,
hsa-miR-15a-5p, hsa-miR-128-3p, hsa-miR-214-3p, hsa-miR-217-5p, hsa-miR-4665-5p, hsa-miR-3148, hsa-miR-3141, hsa-miR-708-5p, hsa-miR-765, hsa-miR-1908-5p, hsa-miR-4472, hsa-miR-6721-5p, hsa-miR-6825-5p, hsa-miR-532-3p, hsa-miR-4693-3p, hsa-miR-6852-5p, hsa-miR-5197-3p, hsa-miR-6783-3p, hsa-miR-497-5p, hsa-miR-6752-5p, hsa-miR-320a-3p, hsa-miR-5194, hsa-miR-5698, hsa-miR-1275, hsa-miR-6826-5p,
hsa-miR-30d-5p, hsa-miR-25-3p, hsa-miR-218-5p, hsa-miR-608, hsa-miR-6756-5p, hsa-miR-195-5p, hsa-miR-744-5p, hsa-miR-130b-3p, hsa-miR-1910-5p, hsa-miR-6849-3p, hsa-miR-4447, hsa-let-7b-5p, hsa-miR-875-3p, hsa-miR-4525, hsa-miR-149-5p, hsa-miR-26b-5p, hsa-miR-200a-3p, hsa-miR-6889-5p, hsa-miR-1252-3p, hsa-miR-132-3p, hsa-miR-6766-5p, hsa-miR-615-3p, hsa-let-7c-5p, hsa-miR-663a, hsa-miR-1236-3p,
hsa-miR-4524b-5p, hsa-miR-4476, hsa-miR-1224-3p, hsa-miR-503-5p, hsa-miR-101-5p, hsa-miR-93-3p, hsa-miR-6783-5p, hsa-miR-203a-3p, hsa-miR-6838-5p, hsa-miR-424-5p, hsa-miR-2278, hsa-miR-185-5p, hsa-miR-3942-5p, hsa-miR-6865-3p, hsa-miR-6787-5p, hsa-miR-6842-5p, hsa-miR-124-3p, hsa-miR-6732-5p, hsa-miR-6782-5p, hsa-miR-26a-5p, hsa-miR-1260b, hsa-miR-7154-3p, hsa-miR-766-5p, hsa-miR-27a-3p, hsa-miR-423-3p,
hsa-miR-6785-5p, hsa-miR-4428, hsa-miR-4703-5p, hsa-miR-5697, hsa-miR-125a-3p, hsa-miR-1253, hsa-miR-340-3p, hsa-miR-92b-3p, hsa-miR-1914-3p, hsa-miR-4749-5p, hsa-miR-3912-5p, hsa-miR-3116, hsa-miR-6738-5p

microRNA set: negative regulation of retinoic acid receptor signaling pathway (GO:0048387)
